# regulation of muscle organ development

Organism: Mus musculus
Source: Gene Ontology annotations
Aspect: biological process
Evidence codes: IEA electronic annotation; ISO sequence orthology

Any process that modulates the frequency, rate or extent of muscle development.

Genes annotated directly (2):
- Neurog1 (neurogenin 1): involved in, IEA; ISO
- Tifab (TRAF-interacting protein with forkhead-associated domain, family member B): involved in, IEA; ISO

Further genes annotated to more specific terms (54):
Wnt10b Erbb3 Myf6 Mrtfb Hdac9 Shh Twist1 Myod1 Hdac5 Mef2c Lmod3 Sfmbt1 Ctnnb1 Bcl2 Bmp4 Hmgcr Luc7l Shox2 Nras Lox Gja1 Tcf7l2 Prkaa1 Tsc22d3 Igf2
Usp19 Tgfb1 Sirt2 Adrb2 Boc Hdac7 Cenpf Myf5 Actn3 Megf10 Wnt3a Lef1 Cdon Jph2 Bdnf Mir214 Smad3 Il6 Rpl3l Fgf8 Myog Rps6kb1 Creb1 Sox15 Usp2
Dll1 Fgf3 Ybx3 Mtm1

Identifier: GO:0048634
Parent terms: is a regulation of developmental process
Regulates: regulates muscle organ development
Child terms with annotated genes: regulation of striated muscle tissue development (52); negative regulation of muscle organ development (20); positive regulation of muscle organ development (26); regulation of ureter smooth muscle cell differentiation (1)
